microRNA set: Cav2
Species: Rattus norvegicus
Database: miEAA, miRTarBase mature

microRNAs (3):
rno-miR-29c-3p, rno-miR-29b-3p, rno-miR-29a-3p
